detection of mechanical stimulus involved in sensory perception
Homo sapiens, Gene Ontology annotations

The series of events in which a mechanical stimulus is received and converted into a molecular signal as part of sensory perception.

Identifier: GO:0050974
Synonyms: sensory detection of mechanical stimulus; sensory detection of mechanical stimulus during sensory perception; sensory perception, sensory detection of mechanical stimulus; sensory perception, sensory transduction of mechanical stimulus; sensory transduction of mechanical stimulus; sensory transduction of mechanical stimulus during sensory perception
Parent terms: is a detection of stimulus involved in sensory perception; is a detection of mechanical stimulus; part of sensory perception of mechanical stimulus
Child terms with annotated genes: detection of mechanical stimulus involved in sensory perception of sound (13); detection of mechanical stimulus involved in sensory perception of pain (10); detection of mechanical stimulus involved in sensory perception of touch (4)
Aspect: biological process
Evidence codes: IBA biological aspect of ancestor; IEA electronic annotation; ISS sequence or structural similarity

Genes annotated directly (2):
- LHFPL5 (LHFPL tetraspan subfamily member 5): involved in, IBA
- PIEZO2 (piezo type mechanosensitive ion channel component 2): involved in, ISS

Genes annotated directly: involved in, IEA (4):
SCN10A SCN11A SCN9A TRPA1

Further genes annotated to more specific terms (25):
- HPN (hepsin)
- REST (RE1 silencing transcription factor)
- MKKS (MKKS centrosomal shuttling protein)
- SCN1A (sodium voltage-gated channel alpha subunit 1)
- COL11A1 (collagen type XI alpha 1 chain)
- TMC1 (transmembrane channel like 1)
- PTPRQ (protein tyrosine phosphatase receptor type Q)
- TMC2 (transmembrane channel like 2)
- CXCL12 (C-X-C motif chemokine ligand 12)
- WHRN (whirlin)
- KCNQ1 (potassium voltage-gated channel subfamily Q member 1)
- NTRK1 (neurotrophic receptor tyrosine kinase 1)
- BACE1 (beta-secretase 1)
- KCNK2 (potassium two pore domain channel subfamily K member 2)
- CHRNA10 (cholinergic receptor nicotinic alpha 10 subunit)
- PDZD7 (PDZ domain containing 7)
- HTR2A (5-hydroxytryptamine receptor 2A)
- ITGA2 (integrin subunit alpha 2)
- TMEM87A (transmembrane protein 87A)
- TNF (tumor necrosis factor)
- KCNK4 (potassium two pore domain channel subfamily K member 4)
- KIT (KIT proto-oncogene, receptor tyrosine kinase)
- TMEM120A (transmembrane protein 120A)
- ADGRV1 (adhesion G protein-coupled receptor V1)
- KCNA1 (potassium voltage-gated channel subfamily A member 1)
